Disease: mesangial proliferative glomerulonephritis
Species: Homo sapiens
Database: Rat Genome Database disease ontology annotations
Description: Inflammation of the renal glomeruli characterized histologically by proliferation of MESANGIAL CELLS and increase in the MESANGIAL EXTRACELLULAR MATRIX.
Identifier: DOID:4783
Synonyms: mesangioproliferative glomerulonephritis
Parent terms: is a glomerulonephritis
Child terms with annotated genes: Chronic Mesangial Proliferative Glomerulonephritis (40)
Evidence codes: ISO sequence orthology

Genes annotated directly (11):
- FBN1 (fibrillin 1): ISO PMID:25482639
- FGFR1 (fibroblast growth factor receptor 1): ISO PMID:10592054
- GADD45G (growth arrest and DNA damage inducible gamma): ISO PMID:16736195
- ITGA8 (integrin subunit alpha 8): ISO PMID:10504498; ISO PMID:25482639
- ITGAM (integrin subunit alpha M): exacerbates, ISO PMID:10623679
- NR4A1 (nuclear receptor subfamily 4 group A member 1): ISO PMID:16736195
- PDGFD (platelet derived growth factor D): ISO PMID:12937299 | treatment, ISO PMID:17308324
- PTGER2 (prostaglandin E receptor 2): ISO PMID:10959556
- PTGS1 (prostaglandin-endoperoxide synthase 1): ISO PMID:10959556
- RAPGEF1 (Rap guanine nucleotide exchange factor 1): ISO PMID:20725139
- VWF (von Willebrand factor): ISO PMID:10450036

Further genes annotated to more specific terms (40):
- DGKE (diacylglycerol kinase epsilon)
- PON1 (paraoxonase 1)
- TGFBR2 (transforming growth factor beta receptor 2)
- C3 (complement C3)
- CDKN1B (cyclin dependent kinase inhibitor 1B)
- C1QA (complement C1q A chain)
- TLR1 (toll like receptor 1)
- F5 (coagulation factor V)
- TLR5 (toll like receptor 5)
- FOXF1 (forkhead box F1)
- EDN1 (endothelin 1)
- TLR2 (toll like receptor 2)
- PFN1 (profilin 1)
- TSLP (thymic stromal lymphopoietin)
- CCR6 (C-C motif chemokine receptor 6)
- TLR7 (toll like receptor 7)
- INF2 (inverted formin 2)
- IL1B (interleukin 1 beta)
- CX3CR1 (C-X3-C motif chemokine receptor 1)
- ANGPT2 (angiopoietin 2)
- CFI (complement factor I)
- SOX18 (SRY-box transcription factor 18)
- SPARC (secreted protein acidic and cysteine rich)
- PRF1 (perforin 1)
- CFH (complement factor H)
- CFB (complement factor B)
- CFHR5 (complement factor H related 5)
- CDK2 (cyclin dependent kinase 2)
- MYOC (myocilin)
- FN1 (fibronectin 1)
- ALB (albumin)
- TLR4 (toll like receptor 4)
- TLR9 (toll like receptor 9)
- CCN2 (cellular communication network factor 2)
- CX3CL1 (C-X3-C motif chemokine ligand 1)
- CCL2 (C-C motif chemokine ligand 2)
- TLR6 (toll like receptor 6)
- CXCR1 (C-X-C motif chemokine receptor 1)
- TLR8 (toll like receptor 8)
- EP300 (EP300 lysine acetyltransferase)
